Organism: Homo sapiens
Source: miEAA, NPInter mature

microRNAs (3):
- hsa-miR-1306-3p
- hsa-miR-151a-3p
- hsa-miR-151b

microRNA set: NONHSAG018287
